Mahvash disease
Homo sapiens, Alliance of Genome Resources disease annotations

An endocrine pancreas disease characterized by pancreatic alpha cell hyperplasia, pancreatic neuroendocrine tumors and increased serum glucagon levels that has material basis in homozygous or compound heterozygous inactivating mutation of the GCGR gene on chromosome 17q25.3.

Identifier: DOID:0112306
Synonyms: alpha-cell hyperplasia with glucagonemia; GCGR-RELATED CONDITION; GCGR-related hyperglucagonemia; MVAH; nesidioblastosis, alpha cell hyperplasia, microglucagonoma, and nonfunctioning islet cell tumor
Parent terms: is a autosomal recessive disease; is a endocrine pancreas disease
Evidence codes: IAGP association of genotype and phenotype; IEA electronic annotation

Associated genes (1):
- GCGR (glucagon receptor): implicated via orthology, IEA based on Gcgr (Mmu) | implicated, IAGP
